Organism: Homo sapiens
Source: KEA3, The Kinase Library library
Content: substrates predicted from peptide-array kinase motifs

Predicted substrates (899):
AATF, ABCA1, ABCE1, ABL2, ABLIM2, ABR, ACAP2, ACIN1, ACTA1, ACTA2, ACTB, ACTC1, ACTG1, ACTG2, ADAR, ADARB1, ADGRG2, ADGRL2, ADRA1A, ADRA1D, ADRB2, AFAP1L2, AGTPBP1, AGTR1, AHCTF1,
AHNAK2, AICDA, AKAP12, AKAP13, AKNA, AKT1, ALDH18A1, AMOTL2, AMPD3, ANK2, ANK3, ANO1, ANXA2, ANXA6, APBB1, APC, APC2, APOBEC1, APOBEC3B, APOBEC3F, APOBEC3G, AR, ARAF, ARAP3, ARCN1,
ARF1, ARF3, ARFGAP1, ARFGAP3, ARFGEF2, ARHGAP22, ARHGAP23, ARHGAP29, ARHGAP30, ARHGAP35, ARHGAP39, ARHGAP9, ARHGEF11, ARHGEF12, ARHGEF17, ARHGEF28, ARHGEF7, ARL3, ARL6IP4, ARPIN, ARPIN-AP3S2, ATF7, ATF7-NPFF, ATG4B, ATG5,
ATM, ATP1A1, ATP2B1, ATP8B2, BAX, BCAR3, BCAS1, BCL2L11, BCR, BDKRB2, BECN1, BICDL2, BIRC5, BLM, BLTP1, BLVRA, BMPER, BOK, BORCS6, BRAP, BRCC3, BRPF1, BRWD1, C2CD2, C2CD2L,
CA13, CA14, CA2, CACNA1C, CACYBP, CAD, CAMKK1, CAMSAP2, CAPN13, CAPN2, CARD9, CARS1, CASK, CASP9, CBX3, CCDC8, CCDC88A, CCKBR, CCM2L, CCNF, CCNT1, CCNY, CCNYL1, CCR7, CCSER2,
CCT7, CD1D, CD248, CD5, CDC25B, CDC27, CDC42BPA, CDC42EP1, CDC42EP4, CDC7, CDCA2, CDK16, CDK17, CDK18, CDKN1B, CDKN2A, CDR2L, CENPL, CENPT, CEP128, CEP170, CFTR, CHEK1, CHERP, CIAPIN1,
CIITA, CLCN2, CLIP4, CLK2, CLK3, CLMN, CLTA, CNNM4, CNR1, COBLL1, COPA, CORO1C, CORO7, CPAP, CPOX, CRACDL, CTBP1, CTDSPL2, CXCR4, CXCR5, CYP17A1, CYP2E1, CYTH2, DAPK1, DAPK2,
DAPP1, DBF4, DBNDD1, DCAF11, DCLK2, DDA1, DDR2, DDX20, DDX39A, DDX41, DENND5B, DENND6A, DEPDC1B, DEPTOR, DHX15, DLC1, DLG1, DLG5, DLGAP1, DMXL1, DMXL2, DNAH3, DNAJC1, DNAJC8, DNMBP,
DNMT1, DOCK10, DOCK2, DOCK6, DOCK7, DOCK8, DOP1A, DPH7, DSP, DUOX1, DUSP11, ECH1, EDC3, EDNRA, EEF2, EEF2K, EGFR, EIF2AK1, EIF3C, EIF3CL, ELP5, ENO1, EPAS1, EPB41, EPB41L4A,
EPB41L4B, EPRS1, EPS8, ERBB2, ERBIN, ERCC6L, ERN1, ESPL1, ESYT1, ETV1, ETV5, EVI2B, EXOC3L4, F2R, FAM110A, FAM110C, FAM117A, FAM171A2, FAM53B, FANCE, FANCM, FARP2, FASN, FCHSD2, FERMT3,
FGG, FHOD3, FILIP1L, FLNA, FLNC, FOXA1, FOXA3, FOXP4, FRMD8, FRMPD3, FRYL, FXYD1, G6PD, GAB1, GAB2, GANAB, GCSAML, GEM, GIPC3, GIT1, GIT2, GLIS2, GLO1, GLUL, GMFB,
GMIP, GNAQ, GOLGA3, GOLGA4, GOT2, GP1BA, GPR161, GPR37L1, GRIK2, GRIN1, GRIN2A, GRIPAP1, GSTP1, GTSE1, GYS1, H2BC10, H2BC12, H2BC12L, H2BC13, H2BC14, H2BC15, H2BC18, H2BC21, H2BC4, H2BC5,
H2BC6, H2BC7, H2BC8, H2BC9, HASPIN, HEATR3, HECTD4, HECW1, HEG1, HELLS, HEPH, HID1, HIF1A, HIPK2, HIRIP3, HMBOX1, HOOK1, HPS5, HSP90AA1, HTR2A, HTT, HUWE1, HVCN1, HYCC1, HYCC2,
IGF1R, IKZF4, IL16, IL2RA, IL9R, INF2, INPP5D, INPPL1, INSIG1, IQGAP2, IRAG1, IRF2BP2, IRF2BPL, IRF5, ITCH, ITGA4, ITGB3BP, ITPR1, ITPR2, JARID2, JDP2, JMY, JPH1, KALRN, KANSL1,
KAT7, KCNA1, KCNAB1, KCNAB2, KCND3, KCNH2, KCNJ1, KCNJ11, KCNJ2, KCNJ5, KCNK18, KCNK2, KCNK3, KCNK9, KCNQ2, KCNQ3, KCTD15, KCTD3, KDF1, KDM5A, KIAA1217, KIDINS220, KIF14, KIF16B, KIF1A,
KIF23, KIF2A, KIF2C, KIF4A, KIR2DL4, KIZ, KLC2, KMT2A, KMT2C, KNL1, KRT18, KRTCAP3, KSR1, LAMTOR1, LAMTOR4, LATS1, LATS2, LCK, LIMA1, LIMD2, LIMK2, LLGL1, LLGL2, LMBRD2, LMNB2,
LNPEP, LPAR1, LPAR2, LRCH3, LRCH4, LRRC28, LRRK2, LSM2, LTF, LTV1, LUZP1, LYSMD2, MACF1, MADD, MAGI1, MALL, MALT1, MAP1B, MAP2, MAP3K11, MAP3K2, MAP3K3, MAP4K1, MAP4K4, MAPKAP1,
MARCHF6, MARCHF7, MARCKS, MARCKSL1, MARF1, MARK1, MARK3, MAST3, MASTL, MAT2B, MCTP2, MDM2, MELK, MFF, MFN2, MINK1, MITF, MOB1A, MOB1B, MORC3, MOV10, MPP1, MRE11, MS4A1, MSLN,
MST1R, MTDH, MTMR10, MVB12B, MYBBP1A, MYBPC2, MYBPC3, MYBPH, MYCT1, MYD88, MYO10, MYO18A, MYO1E, MYO1F, MYO1G, MYOT, MYOZ3, NAMPT, NAP1L1, NCF1, NCOR1, NEB, NECTIN4, NEDD4, NEDD9,
NET1, NF1, NF2, NFATC2IP, NHS, NIN, NKTR, NLRP3, NOLC1, NOS1, NOS3, NOXO1, NPM1, NR1H4, NR3C1, NSD2, NT5C, NUCLEOLIN, NUDC, NUMA1, NUMB, NUMBL, NUP133, NUP93, NXF1,
OAS2, OBI1, OBSCN, OSBPL6, OXR1, P2RX3, P4HA1, P4HB, PABIR1, PACC1, PAK2, PALD1, PAPOLA, PARD3, PARN, PASK, PBRM1, PCDHB2, PCNT, PDCD11, PDE10A, PDE3A, PDE4A, PDE4B, PDE4C,
PDE4D, PDE7A, PDE7B, PEAK1, PEAR1, PEBP1, PFKFB2, PGAM5, PHACTR4, PHF3, PHIP, PHKA1, PHLDA1, PIGB, PIK3AP1, PIK3CG, PIKFYVE, PIMREG, PIP5K1A, PITPNM2, PKD2, PKD2L1, PKP2, PKP3, PLCG2,
PLCL1, PLCL2, PLD1, PLD2, PLEK, PLEK2, PLEKHA2, PLEKHA4, PLEKHA5, PLEKHG3, PLEKHN1, PLIN1, PLIN2, PLIN5, PLPP2, PML, PNISR, PODXL, POF1B, POTEE, POTEF, POTEI, POTEJ, PPARGC1A, PPHLN1,
PPIP5K1, PPIP5K2, PPL, PPP1CA, PPP1R10, PPP1R14A, PPP1R14D, PPP1R3E, PPP1R3G, PPP2R5C, PPP2R5D, PRDX5, PRDX6, PREX1, PRKACA, PRKACB, PRKACG, PRKAG2, PRKCA, PRKCD, PRKCH, PRKCQ, PRKG1, PRL, PROSER2,
PRR12, PRRG4, PRXL2B, PSMA2, PSMC5, PSMD11, PTGES3, PTK2, PTK6, PTPN12, PTPN22, PTPRB, PTS, PUM2, PURA, PUS7, PYGB, PYGL, QARS1, RAB10, RAB18, RAB1A, RAB1B, RAB2A, RAB2B,
RAB42, RACK1, RAD9A, RALGAPA2, RALY, RAN, RANBP2, RAP1GAP2, RAPGEF2, RAPH1, RASA1, RASA3, RASAL2, RASAL3, RASGRP1, RASGRP2, RASIP1, RASSF1, RBM27, RBM28, RBM5, RBSN, REEP3, REEP4, RETREG1,
REV1, REV3L, RFC4, RGCC, RGL1, RGL2, RGS18, RGS2, RHBDF1, RHBDF2, RHPN2, RIC1, RIN2, RIOK2, RIPK1, RIPOR2, RNF113A, RNF115, RNF19A, ROBO4, RPA2, RPL15, RPL18A, RPL28, RPS11,
RPS18, RPS4X, RPS6KA1, RPS6KA2, RPS6KA3, RRAGC, RTKN, RTTN, RUFY1, RUNDC3A, RUNX2, RUNX3, RUVBL2, S100A11, S1PR1, SACK1B, SACK1H, SAFB2, SAMM50, SAPCD2, SAV1, SBDS, SCARF2, SCN11A, SCN5A,
SCNM1, SEC11C, SEMA4B, SENP2, SENP3, SERPINB9, SETD1A, SF3B1, SFMBT1, SFN, SFPQ, SGCA, SGO2, SGTB, SH2D3C, SH2D4B, SH3RF1, SH3TC2, SHANK3, SHC1, SHE, SHROOM2, SHTN1, SIAH1, SIPA1,
SKI, SKP2, SLA, SLC12A3, SLC12A5, SLC12A6, SLC14A2, SLC20A1, SLC20A2, SLC24A3, SLC26A4, SLC6A15, SLC6A3, SLC8B1, SLC9A3, SLC9C1, SLFN11, SLK, SLX9, SMAD2, SMAD3, SMARCAD1, SMC1A, SMC4, SMTN,
SNAI1, SNAI2, SNRK, SNX29, SON, SP100, SPANXN2, SPATS2, SPEG, SPEN, SPIRE1, SPTB, SQSTM1, SRF, SRRM2, SSH2, STAMBP, STARD13, STARD8, STK10, STK11, STK38, STK38L, STRADA, STX8,
STXBP5L, SYK, SYNE2, SYNE4, SYNM, TACC2, TACC3, TAF1D, TANC1, TANC2, TARDBP, TBC1D1, TBC1D4, TCF20, TERF1, TERF2IP, TERT, TFB1M, TFE3, TFEB, THAP4, THOC3, THSD1, TICRR, TIRAP,
TJP2, TLR5, TMEM131, TMEM169, TMEM177, TMEM201, TMEM217, TMEM35A, TMEM51, TMEM74, TMEM94, TMF1, TMX2, TNFRSF19, TNIK, TNPO1, TNS1, TNS3, TNS4, TRA2A, TRA2B, TRAF2, TRAPPC1, TREML1, TRIO,
TRIP10, TROAP, TRPC3, TRPC6, TRPM2, TRPM7, TSC2, TSC22D2, TTN, TUSC2, TXN, U2SURP, UBA6, UBE2O, UBE3A, UBE4B, UBR5, UFD1, UNC119B, USP11, USP13, USP24, USP4, USP43, VCP,
VDR, VEPH1, VIPAS39, VIPR2, VPS13C, VPS51, VWF, WARS1, WDCP, WDR1, WDR37, WDR59, WDR62, WEE1, WIPF2, WNK1, WNK4, XPR1, XRCC5, XRCC6, YWHAB, YWHAE, YWHAG, YWHAH, YWHAQ,
YWHAZ, ZBTB21, ZBTB5, ZC3H7A, ZC3HAV1, ZDHHC5, ZFHX2, ZFHX3, ZFHX4, ZFP36, ZFP36L1, ZFP36L2, ZFYVE28, ZNF24, ZNF384, ZNF391, ZNF395, ZNF407, ZNF516, ZNF622, ZNF624, ZNF787, ZSCAN12, ZZEF1

Kinase: RIPK2 (receptor interacting serine/threonine kinase 2)
